Organism: Rattus norvegicus
Source: Reactome, Enrichment Map gene sets
Note: members projected from human orthologs

Genes (21):
Adh1c Adh4 Akr1c1 Akr1c2 Aldh1a1 Aldh1a2 Aldh1a3 Aldh8a1 Crabp1 Cyp26a1 Cyp26b1 Cyp26c1 Dhrs3 Dhrs4 Dhrs9 Rdh10 Rdh11 Rdh13 Rdh14 Rdh7 Sdr16c5

Pathway: RA biosynthesis pathway
Identifier: R-RNO-5365859.1
